microRNA set: regulation of cartilage development (GO:0061035)
Species: Mus musculus
Database: miEAA, GO Annotations indirect mature

microRNAs (6):
mmu-miR-106b-5p, mmu-miR-130b-3p, mmu-miR-17-5p, mmu-miR-181b-5p, mmu-miR-20a-5p, mmu-miR-29b-2-5p
